Organism: Homo sapiens
Source: Enrichr library PFOCR Pathways 2023
Set type: genes read from a pathway figure of a published paper
Resource: https://pfocr.wikipathways.org/

Genes (11):
IDH1, FLNB, TH, MAL, CS, FAS, CIT, FASN, C2, FH, IDH2

Gene list: PMC6071544 F16
Study: PMC6071544
